GO term: protein retention in Golgi apparatus
Species: Macaca mulatta
Database: Gene Ontology annotations
Description: The retention of proteins within the Golgi apparatus. Golgi-localized carbohydrate-modifying enzymes have a short N-terminal domain that faces the cytosol, a single transmembrane alpha helix, and a large C-terminal domain that faces the Golgi lumen and that contains the catalytic site. How the membrane-spanning alpha helix in a Golgi enzyme causes its localization and prevents its movement to the plasma membrane is not known.
Identifier: GO:0045053
Synonyms: protein-Golgi retention; retention of protein in Golgi
Parent terms: is a maintenance of protein location in cell; part of protein localization to Golgi apparatus
Aspect: biological process
Evidence codes: IBA biological aspect of ancestor; IEA electronic annotation

Genes annotated directly (3):
- GOLPH3 (golgi phosphoprotein 3): involved in, IEA
- COG7 (component of oligomeric golgi complex 7): involved in, IBA
- SORL1 (sortilin related receptor 1): involved in, IBA; IEA
